Term: ICD10:F33
Species: Homo sapiens
Database: DISEASES (Jensen lab), knowledge channel; confidence from 1 to 5

Genes annotated directly: confidence 5, MedlinePlus (7):
HTR2A, PER2, NPAS2, BMAL1, OPN4, CLOCK, CRY2
